Organism: Homo sapiens
Source: DSigDB
Evidence: PubChem bioassay activity

Targets (21):
- ABCB1 (ATP binding cassette subfamily B member 1)
- AHR (aryl hydrocarbon receptor): AhR Potency (uM) 21.1317 uM; AhR Potency (uM) 22.2637 uM; Potency 47.9658 uM
- AR (androgen receptor): AR Potency (uM) 33.4915 uM
- BAZ2B (bromodomain adjacent to zinc finger domain 2B): Potency 31.6228 uM
- CBX1 (chromobox 1): Potency 14.1254 uM
- CHRM4 (cholinergic receptor muscarinic 4)
- CYP2C19 (cytochrome P450 family 2 subfamily C member 19): Potency 2.5119 uM
- CYP3A4 (cytochrome P450 family 3 subfamily A member 4): Potency 10.0 uM
- EHMT2 (euchromatic histone lysine methyltransferase 2): Potency 1.4125 uM; Potency 1.5849 uM
- GFER (growth factor, augmenter of liver regeneration)
- HPGD (15-hydroxyprostaglandin dehydrogenase): Potency 28.1838 uM
- HSPB1 (heat shock protein family B (small) member 1): Ratio Potency (uM) 30.5293 uM; Potency 48.3857 uM
- MAPT (microtubule associated protein tau): Potency 22.3872 uM; Potency 31.6228 uM
- MCL1 (MCL1 apoptosis regulator, BCL2 family member): IC50 3.14481 uM
- MPI (mannose phosphate isomerase)
- NFE2L2 (NFE2 like bZIP transcription factor 2): Ratio Potency (uM) 12.5198 uM; Potency 16.7842 uM; Potency 17.0189 uM; Ratio Potency (uM) 20.3345 uM
- NR3C1 (nuclear receptor subfamily 3 group C member 1)
- PLK1 (polo like kinase 1): Potency 23.7781 uM
- PPARG (peroxisome proliferator activated receptor gamma)
- TRHR (thyrotropin releasing hormone receptor)
- VDR (vitamin D receptor): Potency 2.6679 uM; Potency 39.8107 uM; Potency 89.1251 uM

Compound: omeprazole
